Relations of Homo sapiens ALS2 in curated interaction databases, through Pathway Commons

ALS2 interacts with ALS2CL (BioGRID) [PMID 33961781]; AP3B1 (IntAct) [PMID 32814053]; ATG4C (BioGRID) [PMID 33961781]; BAG6 (IntAct) [PMID 32814053]; CDC37 (IntAct) [PMID 25036637]; CFAP410 (IntAct/BioGRID) [PMID 28514442, 33961781]; CHN1 (BioGRID) [PMID 32203420]; CHN2 (IntAct/BioGRID) [PMID 32203420]; DNAAF2 (IntAct/BioGRID) [PMID 26186194, 28514442, 33961781]; DNAJB11 (BioGRID) [PMID 33961781]; EEA1 (IntAct) [PMID 21300063]; HNF1A (BIND) [PMID 14988562]; HNF4A (BIND) [PMID 14988562]; IFITM3 (BioGRID) [PMID 34709727]; IQSEC1 (IntAct) [PMID 32814053]; KRTAP9-2 (IntAct) [PMID 32814053]; MGARP (IntAct) [PMID 32814053]; NEK1 (IntAct/BioGRID) [PMID 28514442, 33961781]; NEURL4 (IntAct) [PMID 29426014]; PDCD10 (IntAct/BioGRID) [PMID 32203420]; PIAS1 (IntAct) [PMID 32814053]; RAB5A (IntAct) [PMID 21300063]; RAC1 (IntAct) [PMID 21300063]; RBM6 (IntAct/BioGRID) [PMID 28514442]; SDF2 (IntAct/BioGRID) [PMID 28514442, 33961781].
ALS2 interacts with SKIC8 (IntAct) [PMID 32814053]; STUB1 (IntAct) [PMID 32814053]; STXBP6 (IntAct/BioGRID) [PMID 28514442, 33961781]; TRIM67 (BioGRID) [PMID 36215168]; UBAC1 (IntAct) [PMID 32814053]; VCP (BioGRID) [PMID 23383273]; WDR20 (BioGRID) [PMID 33961781]; YWHAB (IntAct/BioGRID/HPRD) [PMID 15324660, 17353931, 28514442, 32814053, 33961781, 35271311 and 1 more]; YWHAE (IntAct/BioGRID) [PMID 35271311, 36931259]; YWHAG (IntAct/BioGRID) [PMID 28514442, 33961781, 35271311, 36931259]; YWHAH (IntAct/BioGRID) [PMID 28514442, 33961781, 35271311, 36931259]; YWHAQ (IntAct/BioGRID) [PMID 28514442, 33961781, 36931259]; YWHAZ (IntAct/BioGRID) [PMID 28514442, 33961781, 35271311, 36931259]; ZYX (BioGRID) [PMID 32203420].